# mammary gland development

Organism: Mus musculus
Source: miEAA, miRPathDB GO Biological process mature

microRNAs (14):
mmu-miR-135a-5p, mmu-miR-135b-5p, mmu-miR-1905, mmu-miR-1936, mmu-miR-23a-3p, mmu-miR-23b-3p, mmu-miR-34b-3p, mmu-miR-484, mmu-miR-490-3p, mmu-miR-501-5p, mmu-miR-503-5p, mmu-miR-511-5p, mmu-miR-532-5p, mmu-miR-582-5p
